# pyridoxal 5'-phosphate metabolic process

Organism: Gallus gallus
Source: Gene Ontology annotations
Aspect: biological process
Evidence codes: IEA electronic annotation

The chemical reactions and pathways involving pyridoxal phosphate, pyridoxal phosphorylated at the hydroxymethyl group of C-5, the active form of vitamin B6.

Genes annotated directly (1):
- ALPL (alkaline phosphatase, biomineralization associated): involved in, IEA

Further genes annotated to more specific terms (3):
PDXK, PDXP, PNPO

Identifier: GO:0042822
Synonyms: active vitamin B6 metabolic process; active vitamin B6 metabolism; pyridoxal phosphate metabolism
Parent terms: is a aldehyde metabolic process; is a organophosphate metabolic process; is a vitamin B6 metabolic process
Child terms with annotated genes: pyridoxal 5'-phosphate catabolic process (1); pyridoxal 5'-phosphate biosynthetic process (2)
